microRNA set: response to interleukin-1 (GO:0070555)
Species: Rattus norvegicus
Database: miEAA, GO Annotations mature

microRNAs (1):
rno-miR-101a-3p
